Compound: CHEMBL306751
Species: Homo sapiens
Database: DSigDB
Evidence: Therapeutic Target Database

Inhibitor (6):
- ADRA2C (adrenoceptor alpha 2C)
- ADRA1B (adrenoceptor alpha 1B)
- ADRA1D (adrenoceptor alpha 1D)
- ADRA1A (adrenoceptor alpha 1A)
- ADRA2A (adrenoceptor alpha 2A)
- ADRA2B (adrenoceptor alpha 2B)
